Organism: Homo sapiens
Source: GenCC gene-disease validity submissions

Genes (1):
- SLC32A1 (solute carrier family 32 member 1): strong (autosomal dominant, PanelApp Australia) PMID:34038384 PMID:36073542

Disease: generalized epilepsy with febrile seizures plus, type 12
Identifier: MONDO:0958324
